microRNA set: GO0007369 gastrulation
Species: Rattus norvegicus
Database: miEAA, miRWalk GO mature

microRNAs (11):
- rno-miR-130a-3p
- rno-miR-146a-5p
- rno-miR-23b-3p
- rno-miR-290
- rno-miR-29a-3p
- rno-miR-30a-5p
- rno-miR-30b-5p
- rno-miR-30c-5p
- rno-miR-30d-5p
- rno-miR-30e-5p
- rno-miR-382-5p
